Organism: Homo sapiens
Source: miEAA, GO Annotations indirect mature

microRNAs (691):
hsa-let-7a-5p, hsa-let-7b-5p, hsa-let-7c-5p, hsa-let-7d-5p, hsa-let-7e-5p, hsa-let-7f-5p, hsa-let-7g-5p, hsa-let-7i-5p, hsa-miR-1-3p, hsa-miR-100-5p, hsa-miR-101-3p, hsa-miR-103a-3p, hsa-miR-105-5p, hsa-miR-106b-5p, hsa-miR-10a-5p, hsa-miR-10b-5p, hsa-miR-1179, hsa-miR-1180-5p, hsa-miR-1193, hsa-miR-1197, hsa-miR-1199-5p, hsa-miR-122-5p, hsa-miR-1224-3p, hsa-miR-1225-3p, hsa-miR-1226-5p,
hsa-miR-1228-3p, hsa-miR-1228-5p, hsa-miR-1233-3p, hsa-miR-1236-3p, hsa-miR-124-3p, hsa-miR-1243, hsa-miR-1245a, hsa-miR-1247-3p, hsa-miR-1249-5p, hsa-miR-1250-3p, hsa-miR-1251-3p, hsa-miR-1252-3p, hsa-miR-126-5p, hsa-miR-1260a, hsa-miR-1260b, hsa-miR-1268a, hsa-miR-1268b, hsa-miR-1272, hsa-miR-1273h-5p, hsa-miR-1277-5p, hsa-miR-128-3p, hsa-miR-1281, hsa-miR-1285-5p, hsa-miR-1286, hsa-miR-129-5p,
hsa-miR-1292-3p, hsa-miR-1292-5p, hsa-miR-1293, hsa-miR-1294, hsa-miR-1295b-5p, hsa-miR-1297, hsa-miR-1298-3p, hsa-miR-1304-5p, hsa-miR-1305, hsa-miR-130a-3p, hsa-miR-130b-3p, hsa-miR-132-3p, hsa-miR-1343-5p, hsa-miR-136-5p, hsa-miR-140-3p, hsa-miR-142-5p, hsa-miR-143-5p, hsa-miR-1468-3p, hsa-miR-146a-5p, hsa-miR-146b-3p, hsa-miR-146b-5p, hsa-miR-147a, hsa-miR-148a-3p, hsa-miR-148b-3p, hsa-miR-149-3p,
hsa-miR-149-5p, hsa-miR-150-5p, hsa-miR-152-3p, hsa-miR-153-5p, hsa-miR-155-5p, hsa-miR-15a-5p, hsa-miR-15b-5p, hsa-miR-16-1-3p, hsa-miR-16-2-3p, hsa-miR-16-5p, hsa-miR-17-5p, hsa-miR-181a-5p, hsa-miR-181b-5p, hsa-miR-181c-5p, hsa-miR-181d-5p, hsa-miR-1825, hsa-miR-1827, hsa-miR-185-5p, hsa-miR-186-5p, hsa-miR-188-3p, hsa-miR-188-5p, hsa-miR-18a-3p, hsa-miR-18a-5p, hsa-miR-18b-5p, hsa-miR-1908-5p,
hsa-miR-190a-3p, hsa-miR-1910-3p, hsa-miR-1912-3p, hsa-miR-1914-3p, hsa-miR-1915-3p, hsa-miR-192-3p, hsa-miR-192-5p, hsa-miR-193b-3p, hsa-miR-194-3p, hsa-miR-195-3p, hsa-miR-195-5p, hsa-miR-196a-5p, hsa-miR-197-3p, hsa-miR-1976, hsa-miR-199a-3p, hsa-miR-199a-5p, hsa-miR-199b-3p, hsa-miR-19a-3p, hsa-miR-19a-5p, hsa-miR-19b-1-5p, hsa-miR-19b-2-5p, hsa-miR-19b-3p, hsa-miR-200b-3p, hsa-miR-202-3p, hsa-miR-203b-3p,
hsa-miR-204-3p, hsa-miR-204-5p, hsa-miR-2052, hsa-miR-206, hsa-miR-20a-5p, hsa-miR-20b-5p, hsa-miR-21-5p, hsa-miR-211-5p, hsa-miR-2115-3p, hsa-miR-2116-3p, hsa-miR-2116-5p, hsa-miR-214-3p, hsa-miR-214-5p, hsa-miR-215-5p, hsa-miR-216a-3p, hsa-miR-218-5p, hsa-miR-219a-2-3p, hsa-miR-219b-3p, hsa-miR-22-5p, hsa-miR-221-3p, hsa-miR-222-3p, hsa-miR-222-5p, hsa-miR-223-3p, hsa-miR-2276-3p, hsa-miR-2392,
hsa-miR-23b-3p, hsa-miR-24-3p, hsa-miR-2467-3p, hsa-miR-25-3p, hsa-miR-25-5p, hsa-miR-26a-5p, hsa-miR-26b-5p, hsa-miR-27a-3p, hsa-miR-27b-3p, hsa-miR-296-5p, hsa-miR-298, hsa-miR-299-5p, hsa-miR-29b-2-5p, hsa-miR-29b-3p, hsa-miR-301a-3p, hsa-miR-301b-3p, hsa-miR-302b-5p, hsa-miR-302d-5p, hsa-miR-302f, hsa-miR-30a-5p, hsa-miR-30b-3p, hsa-miR-30b-5p, hsa-miR-30c-1-3p, hsa-miR-30c-2-3p, hsa-miR-30c-5p,
hsa-miR-31-3p, hsa-miR-3120-5p, hsa-miR-3123, hsa-miR-3126-3p, hsa-miR-3127-3p, hsa-miR-3129-5p, hsa-miR-3130-5p, hsa-miR-3133, hsa-miR-3135b, hsa-miR-3138, hsa-miR-3150b-3p, hsa-miR-3153, hsa-miR-3156-3p, hsa-miR-3162-5p, hsa-miR-3165, hsa-miR-3173-5p, hsa-miR-3176, hsa-miR-3184-5p, hsa-miR-3187-3p, hsa-miR-3190-5p, hsa-miR-3192-5p, hsa-miR-32-3p, hsa-miR-32-5p, hsa-miR-323a-5p, hsa-miR-324-5p,
hsa-miR-328-3p, hsa-miR-329-3p, hsa-miR-330-3p, hsa-miR-331-3p, hsa-miR-335-3p, hsa-miR-335-5p, hsa-miR-342-3p, hsa-miR-34a-5p, hsa-miR-361-3p, hsa-miR-361-5p, hsa-miR-3612, hsa-miR-3616-5p, hsa-miR-3618, hsa-miR-3619-5p, hsa-miR-362-3p, hsa-miR-363-3p, hsa-miR-363-5p, hsa-miR-3646, hsa-miR-3652, hsa-miR-3654, hsa-miR-3661, hsa-miR-3662, hsa-miR-3663-5p, hsa-miR-3664-5p, hsa-miR-3665,
hsa-miR-3666, hsa-miR-367-3p, hsa-miR-3672, hsa-miR-3681-3p, hsa-miR-3689a-3p, hsa-miR-3689b-3p, hsa-miR-3689c, hsa-miR-3689d, hsa-miR-371a-5p, hsa-miR-371b-5p, hsa-miR-372-5p, hsa-miR-373-5p, hsa-miR-374a-3p, hsa-miR-374a-5p, hsa-miR-375-3p, hsa-miR-376a-3p, hsa-miR-377-3p, hsa-miR-377-5p, hsa-miR-378a-3p, hsa-miR-378b, hsa-miR-378c, hsa-miR-378d, hsa-miR-378e, hsa-miR-378f, hsa-miR-378h,
hsa-miR-378i, hsa-miR-381-5p, hsa-miR-3915, hsa-miR-3925-5p, hsa-miR-3926, hsa-miR-3928-3p, hsa-miR-3929, hsa-miR-3934-5p, hsa-miR-3935, hsa-miR-3940-3p, hsa-miR-3941, hsa-miR-3944-5p, hsa-miR-3945, hsa-miR-3976, hsa-miR-3977, hsa-miR-410-3p, hsa-miR-421, hsa-miR-422a, hsa-miR-423-3p, hsa-miR-423-5p, hsa-miR-425-5p, hsa-miR-4252, hsa-miR-4253, hsa-miR-4256, hsa-miR-4257,
hsa-miR-4262, hsa-miR-4273, hsa-miR-4279, hsa-miR-4282, hsa-miR-4284, hsa-miR-4287, hsa-miR-4291, hsa-miR-4292, hsa-miR-4293, hsa-miR-4294, hsa-miR-4295, hsa-miR-4300, hsa-miR-4302, hsa-miR-4303, hsa-miR-4307, hsa-miR-431-5p, hsa-miR-4311, hsa-miR-4314, hsa-miR-4316, hsa-miR-4327, hsa-miR-4422, hsa-miR-4423-5p, hsa-miR-4424, hsa-miR-4425, hsa-miR-4430,
hsa-miR-4431, hsa-miR-4435, hsa-miR-4438, hsa-miR-4445-5p, hsa-miR-4455, hsa-miR-4458, hsa-miR-4465, hsa-miR-4468, hsa-miR-4471, hsa-miR-4476, hsa-miR-4477a, hsa-miR-4477b, hsa-miR-4478, hsa-miR-4482-5p, hsa-miR-4483, hsa-miR-4485-5p, hsa-miR-4496, hsa-miR-449b-3p, hsa-miR-4500, hsa-miR-4505, hsa-miR-450b-3p, hsa-miR-4510, hsa-miR-4519, hsa-miR-4520-3p, hsa-miR-4522,
hsa-miR-4524a-3p, hsa-miR-4537, hsa-miR-454-3p, hsa-miR-454-5p, hsa-miR-455-3p, hsa-miR-4633-3p, hsa-miR-4635, hsa-miR-4638-5p, hsa-miR-4639-3p, hsa-miR-4646-5p, hsa-miR-4649-3p, hsa-miR-4668-5p, hsa-miR-4670-3p, hsa-miR-4676-5p, hsa-miR-4677-5p, hsa-miR-4680-5p, hsa-miR-4682, hsa-miR-4684-5p, hsa-miR-4685-3p, hsa-miR-4695-5p, hsa-miR-4697-3p, hsa-miR-4698, hsa-miR-4701-5p, hsa-miR-4706, hsa-miR-4713-3p,
hsa-miR-4713-5p, hsa-miR-4714-5p, hsa-miR-4716-3p, hsa-miR-4716-5p, hsa-miR-4720-3p, hsa-miR-4722-3p, hsa-miR-4722-5p, hsa-miR-4723-5p, hsa-miR-4726-3p, hsa-miR-4728-5p, hsa-miR-4731-5p, hsa-miR-4735-3p, hsa-miR-4736, hsa-miR-4747-5p, hsa-miR-4749-5p, hsa-miR-4750-3p, hsa-miR-4755-3p, hsa-miR-4760-5p, hsa-miR-4762-3p, hsa-miR-4768-3p, hsa-miR-4772-3p, hsa-miR-4773, hsa-miR-4780, hsa-miR-4781-3p, hsa-miR-4784,
hsa-miR-4786-5p, hsa-miR-4789-3p, hsa-miR-4789-5p, hsa-miR-4793-3p, hsa-miR-4795-3p, hsa-miR-4795-5p, hsa-miR-4796-3p, hsa-miR-4804-3p, hsa-miR-484, hsa-miR-485-5p, hsa-miR-490-3p, hsa-miR-493-3p, hsa-miR-493-5p, hsa-miR-5008-5p, hsa-miR-500a-3p, hsa-miR-500a-5p, hsa-miR-500b-3p, hsa-miR-5011-5p, hsa-miR-506-3p, hsa-miR-508-5p, hsa-miR-5088-3p, hsa-miR-5089-5p, hsa-miR-511-5p, hsa-miR-513a-5p, hsa-miR-513c-5p,
hsa-miR-514b-5p, hsa-miR-5186, hsa-miR-5193, hsa-miR-5194, hsa-miR-5196-5p, hsa-miR-5197-3p, hsa-miR-519d-3p, hsa-miR-520d-5p, hsa-miR-524-5p, hsa-miR-532-3p, hsa-miR-539-5p, hsa-miR-541-3p, hsa-miR-544a, hsa-miR-545-5p, hsa-miR-548a-5p, hsa-miR-548aa, hsa-miR-548ab, hsa-miR-548ac, hsa-miR-548ad-5p, hsa-miR-548ae-3p, hsa-miR-548ae-5p, hsa-miR-548ah-3p, hsa-miR-548aj-3p, hsa-miR-548aj-5p, hsa-miR-548ak,
hsa-miR-548am-3p, hsa-miR-548am-5p, hsa-miR-548ap-3p, hsa-miR-548ap-5p, hsa-miR-548aq-3p, hsa-miR-548aq-5p, hsa-miR-548ar-5p, hsa-miR-548as-5p, hsa-miR-548au-5p, hsa-miR-548av-5p, hsa-miR-548aw, hsa-miR-548ay-5p, hsa-miR-548az-5p, hsa-miR-548b-5p, hsa-miR-548bb-3p, hsa-miR-548bb-5p, hsa-miR-548c-5p, hsa-miR-548d-3p, hsa-miR-548d-5p, hsa-miR-548e-5p, hsa-miR-548f-5p, hsa-miR-548g-5p, hsa-miR-548h-3p, hsa-miR-548h-5p, hsa-miR-548i,
hsa-miR-548j-3p, hsa-miR-548j-5p, hsa-miR-548k, hsa-miR-548l, hsa-miR-548m, hsa-miR-548n, hsa-miR-548o-5p, hsa-miR-548s, hsa-miR-548t-3p, hsa-miR-548t-5p, hsa-miR-548w, hsa-miR-548x-3p, hsa-miR-548x-5p, hsa-miR-548y, hsa-miR-548z, hsa-miR-552-3p, hsa-miR-5571-5p, hsa-miR-5580-3p, hsa-miR-5589-3p, hsa-miR-559, hsa-miR-5590-3p, hsa-miR-5591-5p, hsa-miR-561-3p, hsa-miR-562, hsa-miR-567,
hsa-miR-5683, hsa-miR-5687, hsa-miR-5690, hsa-miR-5693, hsa-miR-5697, hsa-miR-5698, hsa-miR-570-3p, hsa-miR-573, hsa-miR-574-5p, hsa-miR-575, hsa-miR-576-3p, hsa-miR-5787, hsa-miR-588, hsa-miR-589-5p, hsa-miR-595, hsa-miR-603, hsa-miR-605-3p, hsa-miR-6077, hsa-miR-6086, hsa-miR-6089, hsa-miR-6127, hsa-miR-6129, hsa-miR-6130, hsa-miR-6131, hsa-miR-6133,
hsa-miR-6134, hsa-miR-615-3p, hsa-miR-616-5p, hsa-miR-619-5p, hsa-miR-622, hsa-miR-623, hsa-miR-627-3p, hsa-miR-631, hsa-miR-635, hsa-miR-636, hsa-miR-637, hsa-miR-638, hsa-miR-646, hsa-miR-6499-3p, hsa-miR-650, hsa-miR-6500-5p, hsa-miR-6501-5p, hsa-miR-6504-3p, hsa-miR-6506-5p, hsa-miR-6511a-5p, hsa-miR-6512-3p, hsa-miR-6513-3p, hsa-miR-6514-3p, hsa-miR-6515-3p, hsa-miR-6516-3p,
hsa-miR-6516-5p, hsa-miR-652-3p, hsa-miR-654-5p, hsa-miR-659-3p, hsa-miR-660-3p, hsa-miR-663a, hsa-miR-664a-3p, hsa-miR-665, hsa-miR-6720-5p, hsa-miR-6726-5p, hsa-miR-6727-3p, hsa-miR-6728-3p, hsa-miR-6731-5p, hsa-miR-6733-5p, hsa-miR-6734-5p, hsa-miR-6738-5p, hsa-miR-6739-3p, hsa-miR-6739-5p, hsa-miR-6745, hsa-miR-6746-5p, hsa-miR-6747-3p, hsa-miR-6748-5p, hsa-miR-6750-3p, hsa-miR-6751-3p, hsa-miR-6751-5p,
hsa-miR-6752-5p, hsa-miR-6755-3p, hsa-miR-6756-3p, hsa-miR-6756-5p, hsa-miR-6757-5p, hsa-miR-6758-3p, hsa-miR-6760-5p, hsa-miR-6764-5p, hsa-miR-6765-5p, hsa-miR-6766-5p, hsa-miR-6771-3p, hsa-miR-6771-5p, hsa-miR-6774-5p, hsa-miR-6777-5p, hsa-miR-6778-3p, hsa-miR-6779-5p, hsa-miR-6780a-3p, hsa-miR-6780a-5p, hsa-miR-6780b-3p, hsa-miR-6781-5p, hsa-miR-6785-5p, hsa-miR-6787-5p, hsa-miR-6788-5p, hsa-miR-6790-3p, hsa-miR-6791-5p,
hsa-miR-6794-3p, hsa-miR-6794-5p, hsa-miR-6795-3p, hsa-miR-6797-5p, hsa-miR-6798-5p, hsa-miR-6799-3p, hsa-miR-6799-5p, hsa-miR-6801-5p, hsa-miR-6803-5p, hsa-miR-6807-5p, hsa-miR-6808-5p, hsa-miR-6811-3p, hsa-miR-6814-5p, hsa-miR-6818-5p, hsa-miR-6821-3p, hsa-miR-6821-5p, hsa-miR-6825-5p, hsa-miR-6826-3p, hsa-miR-6828-5p, hsa-miR-6832-3p, hsa-miR-6834-5p, hsa-miR-6835-3p, hsa-miR-6835-5p, hsa-miR-6840-3p, hsa-miR-6842-5p,
hsa-miR-6843-3p, hsa-miR-6845-3p, hsa-miR-6848-3p, hsa-miR-6849-3p, hsa-miR-6851-5p, hsa-miR-6858-3p, hsa-miR-6862-5p, hsa-miR-6864-3p, hsa-miR-6866-3p, hsa-miR-6867-5p, hsa-miR-6870-5p, hsa-miR-6873-5p, hsa-miR-6874-5p, hsa-miR-6876-5p, hsa-miR-6877-5p, hsa-miR-6880-5p, hsa-miR-6881-3p, hsa-miR-6883-3p, hsa-miR-6883-5p, hsa-miR-6884-5p, hsa-miR-6885-3p, hsa-miR-6887-3p, hsa-miR-6888-3p, hsa-miR-6888-5p, hsa-miR-6889-5p,
hsa-miR-6893-5p, hsa-miR-7-1-3p, hsa-miR-7-2-3p, hsa-miR-7-5p, hsa-miR-7106-5p, hsa-miR-7110-5p, hsa-miR-7111-3p, hsa-miR-7111-5p, hsa-miR-7114-3p, hsa-miR-7151-3p, hsa-miR-7153-5p, hsa-miR-7156-5p, hsa-miR-7158-3p, hsa-miR-7160-5p, hsa-miR-7162-3p, hsa-miR-744-3p, hsa-miR-744-5p, hsa-miR-761, hsa-miR-764, hsa-miR-766-3p, hsa-miR-767-5p, hsa-miR-769-3p, hsa-miR-769-5p, hsa-miR-7703, hsa-miR-7704,
hsa-miR-7851-3p, hsa-miR-7853-5p, hsa-miR-7856-5p, hsa-miR-7976, hsa-miR-7977, hsa-miR-8054, hsa-miR-8055, hsa-miR-8059, hsa-miR-8061, hsa-miR-8062, hsa-miR-8065, hsa-miR-8066, hsa-miR-8071, hsa-miR-8077, hsa-miR-8079, hsa-miR-8085, hsa-miR-8485, hsa-miR-873-5p, hsa-miR-874-3p, hsa-miR-876-3p, hsa-miR-877-3p, hsa-miR-877-5p, hsa-miR-887-5p, hsa-miR-888-5p, hsa-miR-890,
hsa-miR-891b, hsa-miR-9-5p, hsa-miR-920, hsa-miR-922, hsa-miR-92a-3p, hsa-miR-92b-3p, hsa-miR-93-5p, hsa-miR-933, hsa-miR-934, hsa-miR-936, hsa-miR-939-5p, hsa-miR-940, hsa-miR-942-5p, hsa-miR-95-5p, hsa-miR-9500, hsa-miR-98-5p

microRNA set: anterograde axonal transport (GO:0008089)
